Factor: SRSF7 (serine and arginine rich splicing factor 7) (part 1 of 4)
Species: Homo sapiens
Database: GTRD 20.06
Method: at least one ChIP-seq meta-cluster of the factor in the promoter, -1000 to +100 bp from the transcription start site

Bound genes (11789):
ENSG00000223725, ENSG00000251467, ALDH1L2, TMEM200B, CCDC142, ENSG00000185168, RPL13A, UBE2B, BCL7A, USP21, ESRP1, E2F6, HOMER1, SS18L1, NRXN1, RNA5SP383, ADRA2A, PYGO1, ADHFE1, PDE6D, ZNF410, CLCN6, CCDC25, ACVRL1, ENSG00000265799,
RRP15, LRP8, CIAPIN1, ZDHHC16, ANGPTL8, RHOBTB1, AP000936.1, JMJD7, QSOX1, MIR3180-4, AL391069.3, NCOR1, DUSP2, AP001437.1, CD99L2, UAP1, LPIN3, SLC7A5P1, SLC35B1, TBC1D14, ENSG00000230415, PDZD8, SAMM50, ENTPD5, AC099343.2,
ZNF440, BCAR3, MBD3L1, IGF2BP1, POU2F1, FADS3, TLX2, PZP, GFI1B, GULP1, SPEN-AS1, LINC00933, ENSG00000223485, C14orf119, AC006111.1, STRA6, CGB7, LRRC36, SLC39A7, CXCL3, PKD2L2, TGFBRAP1, AC008738.2, SCAF4, PTPRF,
SCMH1-DT, TCTN1, DGAT2, PSMA7, ENSG00000259984, PLEKHG3, FAM193A, ATIC, CDHR5, MAP3K6, ENSG00000269737, MINDY1, SLC7A7, MKRN1, CAMLG, FDX2, CALR, CDK17, NDUFAF3, DYNLL1, TWF2-DT, MRPL49P1, TMC7, RN7SL473P, ENSG00000250264,
STX8, GSTZ1, YJU2B, ENSG00000256804, FXN, SEC22C, GPR199P, SARDH, OST4, AC069148.1, DLEU2, COPS3, HPCA, MARCHF2, STARD9, GCDH, ENSG00000214546, BDNF, ENSG00000258777, CTDSP1, PPP6C, AL136309.4, KAZALD1, AC023389.1, EPM2A,
FAM168B, GRB2, AC026740.1, ELP3, SNORD33, SLC44A3-AS1, MPV17, DONSON, AL354892.1, SLC45A4, FDXR, FAM91A1, SCARNA17, RIOK2, ATP2B1, ENSG00000205622, PSMD13, UNC50, CARMIL3, IRF2BPL, NDUFS2, GTF3C1, EIF3A, CCDC87, TSKU-AS1,
GREB1L, ENSG00000282827, C1orf56, TNS2, ENSG00000264538, DPM1, DENND4C, HS2ST1, ENSG00000242073, GSK3A, MISP3, SPIN1, HIGD2A, PLAG1, MIEF1, PCDHB3, MGST1, PLA2G4E, RSF1, MANF, TIRAP, ENSG00000260892, ATXN7L3, ENSG00000223745, LINC01549,
GOSR1, CD99P1, ADGRB3, GLUL, CCDC27, CMBL, MINK1, ZC3H13, SERF2, ZNF865, RPS15A, AC079305.1, SRSF8, ETV6, LCIIAR, VSX1, MT-ND1, WFDC1, FOXL2, RASSF1, FBXL22, ZSCAN29, FAM89A, ENSG00000213197, ARFIP2,
BET1L, FBXO44, FOS, MIR4261, WDR83, KMT5C, ENSG00000265818, ENSG00000279161, TAF12, TMC8, HAR1B, MIR638, SDC1, KRT18P4, ENSG00000186184, PALLD, AL354919.2, BOLA3-DT, TOMM22, MRPS12, PDE9A, CEP162, CORO7, MPP1, CTDP1,
ENSG00000273340, NUDCD3, UBE2D3, PFKL, TRAJ35, RN7SL1, RPS18, AC008734.2, CENPBD1P, ANKRD11, OXSM, STK11IP, ID3, ACACA, TNXB, SCYL1, CEBPZOS, PDIA6, TMED1, STX4, VANGL1, RNU6-2, B9D2, STARD5, TNKS2-DT,
RNA5SP283, SS18L2, ERICH5, REXO5, COG8, FST, LCN8, CDC42BPG, ENSG00000231167, CLTCL1, ENSG00000255292, CRISPLD2, SIM1, EFCAB6, PPP2R2B, RUNDC3B, SIK3, ENSG00000230630, ACAT1, TCF3, GFUS, RAG1, ENSG00000235663, RNASE2, MSRB1,
RALGDS, MORN4, RABGAP1, GALNT1, ZNF468, MTA1-DT, PPP4C, TARID, AC008738.1, FBXO48, PIGS, SGK3, ENSG00000244286, APOLTP, ENSG00000228620, ATP6V1B1, CSAD, MRPL20, ERI2, PPAT, BPTF, PANX1, ZNF775, MOB2, KANSL1L,
NSUN4, PRMT8, POLDIP3, MARVELD2, DGUOK, TNFRSF4, ILDR2, RBP2, ALG1, ADCK5, MAFF, BORCS5, PRSS47P, BCAP29, ASNS, ENSG00000105793, USP32, AP000345.2, MAPK6-DT, CFAP43, AC011445.2, LINC01600, B3GALT4, ENSG00000255166, SAT1-DT,
SLC17A7, RHOU, AZIN2, GINS1, DEPDC7, UBTD2, FAM120B, ENSG00000261727, PSMB9, HSD17B14, GATA2, ENSG00000273025, PCYOX1, OFD1, RNH1, LIN54, TMEM203, FAM217B, SRP14, SETDB1, AL132857.1, TSNAX-DT, FBXL17, PCDH9, KLHL7,
AMOTL2, SETD1A, NUDT18, ALDH1A2, TANK, DICER1, CNOT11, USP7-AS1, PPIC, LACTB, ENSG00000273137, CRIP3, RASL11A, ZNF737, ALDH18A1, FBXO45, GTSE1, POLR3F, DCLK1, PI4KA, NPLOC4, ENSG00000228799, DSCC1, ABCC3, IBTK,
CNOT9, IFT46, EXTL2, SRPRA, ATF1, DNA2, DARS1-AS1, ABCC1, GART, TP53I3, AC010997.5, BCR, THBS3, TMEM106A, IPO8, GALK2, HEXA, ZBED8, IFT70A, ADNP, ENSG00000226886, ENSG00000278013, ENSG00000255050, PEX6, TACR2,
SNORD84, TRIOBP, RNF186, NKX3-2, ZNF778, TAF11, ZNF606, HACD3, SIVA1, FO704657.1, SIRT2, MIR375, TAF1D, LINC00880, RPL23AP71, DEGS1, HINT2, PUS1, ENSG00000140650, CKAP2, STXBP5-AS1, GNAT2, MGST3, ENSG00000258999, SNU13,
BBS7-DT, DCTPP1, RNF103, CTU2, GPLD1, JMJD1C, CISH, LIFR, ENSG00000255236, MARK3, NTMT1, EAPP, APCDD1, DDN, SMARCB1, ADAMTSL3, SELENBP1, DLL1, ENSG00000266820, SLC2A3, CORO7-PAM16, PSME4, ERBB3, AC093627.3, YIPF2,
DHDDS, ANKRD65, TRIM71, XYLB, NUSAP1, FTH1, ENSG00000277553, PRPF3, EPHX2, LINC01315, SH2D3A, LIPT2, PLEKHA6, ARHGEF25, GPR180, ENSG00000237054, SYNGAP1, ADAMTS10, STAG3L4, BLOC1S1, ENSG00000267737, ENSG00000268510, AL354813.1, AL353658.2, NEXN,
DDX11, HYKK, GP2, PRKD3, ARHGAP1, IRF1, FAM131B-AS2, IL18R1, GEN1, MGMT, TTC19, AKAP12, ZC3H12C, FAM187A, RNU6ATAC18P, FUZ, KLRG2, LTBP2, THAP4, KCNS3, ENDOG, FAM43B, ENSG00000234476, SLC29A2, ATAD3B,
RNA5SP448, MIA2, BTD, CTNNBIP1, LINC01376, RNA5SP88, EIF4H, SLC13A5, TLK1, SNX29, MUS81, ENSG00000267858, MYCBPAP, CLIC4, WHAMM, CDC37, KRT20, CDKN1C, ARRB1, CYP4F12, C3orf70, DNAJC8, RPL17, ENSG00000259943, PCDH17,
YY1AP1, SMOX, TNFRSF11B, ALKBH4, YIPF4, ALDH5A1, PPP4R3B, CCT7, SLC27A2, NECTIN1, PCLAF, ENSG00000130703, GAREM1, AC135178.4, CDT1, SLC20A1, SLC22A3, ENSG00000229162, MIR6815, RNA5SP74, ZNF550, PYURF, AP001496.2, QTMAN, ARMC6,
SPATA12, JUNB, SCAMP5, B4GALNT1, APPL2, AEN, MAML1, CD300LG, CHN2, EPHB6, AC016737.2, LOC124900376, STOX1, SNORD15A, ZNF397, CHMP4B, CEACAM16-AS1, SNRPB, PIK3CA-DT, ENSG00000235746, BSCL2, DDRGK1, TOP1MT, ENSG00000264630, CISD3,
HDGF, RPS6P17, TCIRG1, AC078909.1, NDRG4, CHCHD2, SEC23A-AS1, CCNB1, ZBED6, GLB1, RNF113A, ENSG00000267681, ZNF510, PIH1D2, ILRUN, DYNLT1, NXF1, BOP1, LOC388282, ANKRD10, ZMIZ1-AS1, RAD51-AS1, DKK1, ENSG00000279212, ENSG00000252139,
LINC01132, CDYL2, BPIFB6, CNN2, ARL6IP4, MIR6807, AC069213.1, MFSD11, MTMR4, AL158152.2, SLC18A3, TMEM126A, TUT1, NRIP2, ITGA7, CLU, SCGB3A1, C9orf85, ENSG00000257155, POLR1A, MBIP, AC090607.5, MOCS2, TMEM43, ENSG00000273249,
LINC01285, KLC2, ZNF473, RNF216P1, PSMD7-DT, BAIAP2L2, PAX6, STOML2, FAM161B, CYP2U1-AS1, LOC100652758, AC080038.2, PRR4, ASPG, POMK, HSPA1L, LTBP3, EIF3J-DT, TENT4A, MRPS17, CENPE, TMEM86B, EXO5, FASTKD5, SEPTIN8,
ZFYVE16, HAMP, KCNJ4, DIS3L-AS1, AC006483.2, ENSG00000278330, MAN1A2, KPNA3, PHF8, TWIST2, TTBK1, EFL1, LGMN, HAUS5-DT, SUCLG1, RIOX1, CYSRT1, CBARP, FCGRT, PIK3CD-AS2, KCTD14, ARHGAP33, TMEM259, CRPPA, RORA,
MYL11, KIRREL3-AS3, OARD1, KCTD19, TMEM222, TMEM86A, IGHMBP2, WDR93, NRAV, PIGT, PTPA, CDH20, ENSG00000255508, DNAJA1, FOXA2, RN7SL850P, KLHL29, MTF2, ZNF623, ENSG00000242992, NHERF1, INO80, SMIM29-AS1, GHRHR, HNRNPH1,
COA6, MKX, ENSG00000231304, MCAT, AL713866.1, FERMT1, OTUD1, AC005288.1, ISL2, IRAG1-AS1, RAB20, HYOU1, SPATA20, HOXB3, E2F1, DRC10, ENSG00000280363, STK40, ENSG00000226756, MAPT, DPYSL3, ARHGAP12, CNP, BICD2, ZNF28,
TUBB3, C9orf78, DNMT1, KCNC4-DT, R3HCC1, ZNF584, LEO1, LINC02519, ENSG00000269403, AC012615.1, WDR26, ZSCAN12, AP005131.6, L2HGDH, TUT4, GLI1, FSTL3, AL365436.2, PPP1R12A, PALM, MSANTD2-AS1, DHX40, BCL2L13, TLCD3B, ENSG00000258704,
MIR200CHG, ADRA2C, AGA, TRAJ25, EP400, CHAF1A, INHA, SNORD12C, AC018926.2, MCM3, ZNF778-DT, IFT74, ENSG00000139323, FGF11, GZF1, CSNK1A1, PHTF1, ENPP6, TMCO1, AC010761.2, GOPC, PLA2G1B, POLR1G, LUC7L2, TMA7,
SYNDIG1L, ARPC4-TTLL3, MIR3661, RPS19, RRM2, CBR3-AS1, MPC1, COA8, AL161757.2, ENSG00000272006, MIR1227, Metazoa_SRP, VKORC1L1, LOH12CR2, PRXL2A, YBX2, ZMAT5, PLEKHA7, CCDC88C, IL12RB2, ADGRG6, ARMC2, CYB5R5, ENSG00000227141, HDLBP,
MCRIP2, SEH1L, CA11, NKX2-6, FNTB, CGNL1, SNAP23, BABAM2, MAP4K3-DT, ZNF335, MDC1, GGNBP2, PRSS22, GALNT16, MRPL50, SPIRE1, MIR3199-2, DOC2A, DHX15, MDGA1, PUS7, TSPYL2, KLF10, YIPF3, KPNA2,
GPR39, BCL2L12, FKBP8, PPP1R9B, CATSPERG, PPHLN1, CACNA1A, TKFC, ACOT8, JUN, TK2, HSF4, ICA1, AC006115.1, CLCN3, ENSG00000279410, ENSG00000270405, ENSG00000224311, EMX1, PANK3, ENSG00000230521, ENSG00000248503, FLOT1, CLPTM1, MAML3,
SUCO, NR1H3, MRPL58, SLC25A22, SPAG4, RAB23, SETD5, EYA4, HIBADH, AC110769.1, CASC2, ZNF594-DT, OPTN, MHENCR, PRR3, NOTUM, ABITRAM, TYSND1, CCN2, P2RY2, ADARB1, SCN4B, ANP32B, DLGAP4-AS1, NRN1,
PABPC4, HELT, ACTR1B, RN7SKP114, ADO, FBH1, TRMT13, COMMD3, MALT1, FAM120AOS, NLK, TEN1, TMPO, DENND3, RAP1A, NLRP11, ENSG00000261884, ZNF540, ARHGEF7, TACC1, SEC63, ANKRD33B, WDR11-DT, ANO9, SLC2A4RG,
RAMP2-AS1, GTF2E2, EXTL3-AS1, WASHC2C, PPP1R10P1, SDHD, AC135050.3, ENSG00000204055, ABCF2, TMEM250, COA1, UNK, SMUG1, ABHD16A, ENSG00000270876, P2RX5, TH, MAPK7, TCEAL4, ENSG00000283352, IMPDH2, CCNQ, FAM53A, PFKFB3, RAB11FIP4,
CCDC126, KRTAP12-3, ITGA6, AC017104.1, PIM3, SLC22A4, ADAMTS1, USP30, PLPP5, NR1I3, RAE1, MIR194-2HG, TGS1, BMP8A, DHX37, SLC60A2, RPL9, CDC73, AL133163.3, SF3B6, ENSG00000272146, AC106886.3, ZC3H12D, ENSG00000224680, DIRC3,
MAP2K5-DT, BRD4, CALML5, DAXX, HLA-J, USP35, SOX8, GCC1, SKIDA1, ENSG00000268797, TP53AIP1, ENSG00000260729, HSP90AB1, AC016773.1, ARHGEF2, CACYBPP3, RABAC1, MLH1, SAE1, STPG3-AS1, PABPC1, EVC2, RNF141, ENSG00000258569, PDCD2L,
SLC7A6, TMEM94, KDM2A, VEGFB, CFAP221, ISY1, HYAL2, H1-10, ENSG00000265008, FAM180A, AL049597.2, SCN4A, NDUFB2, PTPRM, CFAP46, NPM3, PKN2, AL161729.1, ITPK1, MAD1L1, DNAI1, ACAD9, KLHL9, MTA1, IL10RB,
PYGO2, MGAT4A, YAE1, MRPL19, FZD4, INTS14, POLR3D, BMS1P1, CD2BP2, CALY, YWHAB, TAGLN3, EIF5A2, PRKAG1, SYNE3-AS1, AC009041.4, EMID1, MIR196A1, ENSG00000182621, EFCAB12, THAP9, CFAP20, AL162258.2, ECE2, CASP3,
PMEL, NUDT6, LDLRAD4, CCDC159, SLC44A2, SLC25A36, TULP3, VEZF1, TAOK1, PPP1CC, NUMA1, IFITM10, LOC400622, NOL8, DNM2, FAM110A, ENSG00000260057, CD58, TRAF2, PPP1R16A, KAT2A, PRICKLE1, ZNF446, ZNRF1, GLS,
ENSG00000180385, TCHP, GATA4, WDR31, TMA16, PSMG2, ASCC3, LRRC49, DBNDD2, FBXL18, TBX3, PDCD2, HIST1H3C, MOB3A, DDOST, MYO1E, HPD, AP003419.2, MIRLET7I, ENSG00000274922, XRN2, ULK3, AC084018.2, ENSG00000280537, PXDC1,
GATAD1, HSPE1-MOB4, EPS8L3, C1orf53, CIAO1, ENSG00000197536, GASK1B-AS1, ENSG00000255018, LRATD2, VRK2, GPHRA, POLD3, CFL2, MEF2C-AS2, EIF2S1, ZNF555, AGXT, TTLL10, TAPBP, ENSG00000279441, LRP2BP, ORAI2, PARP10, RAB2A, ENSG00000220986,
AXL, S100A4, DYNLT5, ENSG00000259054, STK25, PARP3, MMP16, MIR5188, MTUS1-DT, KLF13, PNPLA3, ENSG00000231294, DOCK6, TOMM20L, AGK, FOXH1, SLIT2, ENSG00000260932, TNRC18, ENSG00000258300, TMEM74B, LOC101929270, KRTAP9-1, COX14, ART5,
SRR, RN7SL555P, CCDC116, SCARF2, MBL1P, AC067750.1, ARMC8, SLC9A2, RNPS1, ABCA7, SNIP1, DDX50, PDIA4, PRPSAP2, LRP1, CSRP1, DNAAF19, HMGN3-AS1, MYBBP1A, CAPNS1, MIR150, PER2, UBE2F-SCLY, CEP68, MACF1,
TRIM15, GFM1, UNC5A, CCT6P3, TMEM170A, ACADVL, ANKRD36, DNALI1, LINC01844, UBE2G1, UNC13B, HSD17B10, TTTY14, ZNF879, TP53, PACS1, ARHGAP40, ISM2, PPIAP68, STK38, WDR27, CENPM, LINC00240, ENSG00000273167, PDYN,
MRPL40, PLXNB2, CFAP69, ENSG00000169084, ERBIN, CEP152, LACC1, NUP153, SLC27A4, TFCP2L1, COL12A1, AL450992.1, TNFAIP8, TRIM36, TMEM243, FARSA, LOC105370947, RGS9BP, NCOA2, MIR3912, MIR4664, ROCK2, ZNF316, ENSG00000231920, DEAF1,
SAP25, SUPT5H, CIMIP2C, GOSR2, SLC25A17, MYO15A, SLCO6A1, STRN, KCNB2, MRM3P1, LHCGR, ENSG00000249141, AC068025.1, FAM229B, RMND5B, RHOC, TFAP4, PLCG1, ASXL2, KMT5B, RNF150, PTP4A1, LINC01635, LOC105370455, AL589843.1,
CLSTN3, TTYH1, SERAC1, GTF3C6, ENSG00000212978, PRADC1, LINC01956, FBRS, PGAP3, Z69720.1, AC005609.5, ENSG00000186301, CCM2L, MTG2, SF3B5, FHIP1B, ACTL6B, CENPS-CORT, CMTR2, SPIN4, DSE, MED12L, PRPSAP1, TGFBR3L, PIP4P2,
ESRP2, ENSG00000260148, IPO13, SORBS2, ENSG00000214999, ANKRD13A, ATP5F1A, MIR1-1HG, ENSG00000229358, FAAP100, CYP27A1, GRAMD1B, ENSG00000279619, ADRM1, SH2D7, CYP46A1, AC019103.1, TMED4, BRAF, LINC01115, ATP5F1D, AC133550.3, PDE4DIPP6, ERICH1, RBFOX2,
ELAC2, CDC37L1, ZNF768, ORAI3, NUP98, CLPSL2, TNNI2, LINC01692, GGCX, LINC02981, CTU1, FAM167A, PELATON, FALEC, ENSG00000240435, CIMIP2A, MATR3, TXLNA, PDXDC1, RNPEP, WEE1, ARPC4, FRMD3, PTBP3, AP2S1,
WWC3, PRELID3A, AC008608.2, CRADD, RPS12, LINC01482, ITGA10, CSNK1E, SEPTIN7P11, DENND6A, TBC1D10B, PPCDC, SUGT1P4-STRA6LP, ENSG00000268729, ENSG00000267676, GRB14, MIR301B, MTHFR, DDX21, TEKTIP1, OSBPL8, ENSG00000231793, C2orf15, RTKN, GRIN2C,
FFAR4, PIK3R5-DT, MOSPD2, HAPLN2, RAD21L1, CPT1A, PARVB, ARAP1, NIF3L1, RPS6KA5, IL13RA1, BCAR1, ANKMY1, BEX1, GOLGA5, QRSL1, HOMER3, MIR544B, RPL27A, SUV39H2, ZMIZ2, STK24, ENSG00000233058, GRIK5, THOP1,
BRD10, UFSP2, TXNL4A, ENSG00000233885, SEMA3G, HAGH, KRABD5, H2AC21, ENSG00000261002, RBM15, ANKRD16, BMP7, ZNF516-AS1, CHRNA4, AIFM3, ZBTB35, DACT3-AS1, OPLAH, C19orf48P, FKBP1A, FDPS, CD248, TPST1, ITGAM, DCLRE1A,
SIGMAR1, HSF2BP, PLCH2, ROSSALIND, MCM10, RNF44, ITGB1BP1, ORMDL2, PDIA3, PPP2R5A, MRPL11, GLB1L, IGSF23, MAT2A, LINC01524, ENSG00000235501, RPLP0P2, SPATA2, MBP, LDLRAP1, PPP1R26, ENSG00000206120, MAST4, ALS2CL, ENSG00000255291,
ATF4, XPO1, H2AC17, PLCG1-AS1, MAP4K5, ELAPOR1, ADAMTS19, ZFP64, CAPN12, JMJD6, PLD4, ATRNL1, NANOS3, RNU6-103P, NR1H2, ENSG00000272969, CCDC88B, PPP6R1, ATAT1, FAM228B, SLC7A6OS, ENSG00000224713, AC007993.2, AC009133.4, RCOR1,
MTDH, CTSB, AC069185.1, RSPH1-DT, GTF2H3, IL15, CD164, CELF6, AGAP1-IT1, SUMF2, ARHGAP26, RGS5, DIO3OS, CAMTA2, ZNF20, KCNK10, ENSG00000272853, PIR, AC073842.2, LINC03143, KCNAB1, ENSG00000280046, TMEM128, PIGU, CIDECP1,
DRC5, UBAC2, ENSG00000248587, FGF20, ENSG00000255585, GPRC5C, SOAT1, SEC23B, CARD14, ENSG00000223398, SAMD3, METTL4, REEP4, NAP1L1, MAP4K3, HS3ST3A1, DCTN1, EVL, CDR2-DT, NRCAM, RN7SKP80, DNAJB14, RNF11, CDK1, PCDHGB2,
ENSG00000278593, DROSHA, DPP3, TMEM255B, FUBP3, SCAP, TIFAB-AS1, RPL18A, RNASEK-C17orf49, MAP3K11, PPL, ENSG00000232202, LINC01569, FBXO34, LBHD1, ENSG00000280303, PRRC2B, AC092171.2, ABHD17B, ENSG00000257582, DTYMK, REPS1, SPDL1, USP27X, SLC44A4,
POLM, ZNF625, MPP2, ENSG00000278954, SRF, RBM12B-DT, ENSG00000258690, CROCCP2, BUB1, NQO1-DT, ITGB3BP, PSMG4, BCOR, ENSG00000259475, BTAF1, TGIF2-RAB5IF, ROM1, PACRG-AS2, B4GALNT3, PKN3, STAC, KCNC4, TBL3, UPF1, SOX14,
FAM107B, AC242426.2, TMEM107, AC008635.1, ALG5, FMNL3, CUL2, ENSG00000255966, COQ9, PURG, PPIA, LYNX1, ENSG00000261071, PIN1-DT, SEC23IP, ALDH9A1, VPS29, ENSG00000259923, HACL2, ZNF57, SLC37A2, ENSG00000229388, CST12P, GPX4, MBD1,
LMO2, MIR5195, ENSG00000277112, EBAG9, LHX9, PSPH, LINC02963, SEPTIN7, MIPEP, ENSG00000259738, RPS6KA2, RNF216, DOC2B, CISTR, FBXO38, ATP5MC2, GOLGA3, NAT10, ITGAV, ENSG00000275674, AGFG1, ENSG00000223935, PRPS2, STRN4, MICALL1,
EXT2, KIF16B, AC105935.1, PSME3, LAMTOR5, BCL7B, NSMCE4A, SAFB, S100A16, MSH4, SMARCA2, TTC16, ENSG00000262903, RAD51C, NPIPB2, DHRS4-AS1, ANKRD20A3P, ANKRD36BP2, UQCC2, LPXN, ACVR2A, RNF34, HELZ, POLG-DT, AL132711.1,
TSSK3, KDM3A, TBC1D9, ENSG00000214826, AC025259.1, TNKS, SPG21, DYNC1LI2-DT, DNAJC24, AFG2A, MYH10, PEG10, NLRC5, ALKAL2, AC022509.3, LRMDA, CDC42EP5, NAMPT, MIDN, OCEL1, ENSG00000275130, ATXN7, MIR6775, RAB27A, GUSBP1,
NUDT14, ENSG00000259687, ZNF343, PPP2R5E, PTPRU, CTSH, TIMM50, USP47, TNFAIP2, C17orf67, AKR1D1, TRIM37, TOP6BL, PRF1, SPATA17, SMYD2, OSGIN1, NUDT21, ENSG00000263627, TBC1D10C, VHL, UQCC5, SNX6, RALGAPA1P1, EDEM2,
DPP9-AS1, PANK1, UXS1, LRRC27, MDH2, LOC112268270, CHKB-CPT1B, SPTY2D1, CFAP20DC, SHISA9, CYSTM1, AC004854.2, ENSG00000273998, SDCCAG8, CIRSR, CCNB2, CRELD2, MFF-DT, MIR6768, AC125494.1, LRPAP1, ENTPD2, XXYLT1, CFAP276, RPS7,
RNF217, CPNE8, STON2, PDP1, PELI2, SPA17, DDX46, PGP, ASAP1, AC012676.3, CUX1, NDC80, LINC01856, H2BC17, AL158151.3, PSME2, FHIP1A-DT, MIR3174, PDLIM1, SNORD42B, DMWD, GRIN2D, KIAA2013P1, ENSG00000226825, LSM5,
NPAS3, AHCY, RIMS1, SLC25A51, C3, AL359182.1, PEX10, ENSG00000250247, AC130343.2, ENSG00000176700, KDM7A, ENSG00000251550, SLC16A2, PPT1, GPR157, ENSG00000260874, NPAT, RYK, FASTKD4, PPP1R14B, LLGL2, NIM1K, AC090360.1, TIPIN, ZSCAN26,
RIIAD1, ENSG00000272801, AC122138.1, LRCOL1, AP000769.2, PFDN4, RPL3, RMDN3, SLC2A8, SLC25A43, CLCN5, SAT2, TMEM79, STOM, AC025287.2, MIR26B, SKA3, ZNF646, NPTXR, CBX3P2, UNC13D, LINC01124, TPM3P9, NAMPT-AS1, SLC23A2,
ARL6, BCL2L1, TTC6, CHMP5, FOXP4-AS1, PIGW, EPB41L1, ZFP28, METRN, DNAJC27, POU2F2, PLEKHH3, DNTTIP2, GUCA2A, LRP5, LILRA1, TP53I13, BCAS4, MRM1, ENSG00000257052, ADGRG1, TMEM97, ZNHIT6, KBTBD4, TTC31,
PLAC9, CPSF1, RAPGEF6, TM2D3, AL136361.1, AC142472.1, C5orf22, ATAD2B, PPP5D1P, SEPTIN1, ENSG00000198948, NUDT5, RTN1, RPL5, TAPT1-AS1, SLC5A6, MBD5, TANGO2, LINC02798, PSMC5, TTC21A, SAMD4A, FAM169BP, FASN, MIR3178,
DUSP4, ZNF726, ZSWIM1, ENSG00000260213, LINC02897, ENSG00000272677, CDK4, ENSG00000250282, CLEC16A, NIFK-AS1, LOC105372705, GDF6, ENSG00000273472, ANKRD26, LAMB2, CTC1, LEPROT, MKRN2, MIA2-AS1, CTHRC1, HNRNPF, PYROXD2, MOGS, RAB15, TMEM121,
ZNF717, AL138995.1, NOB1, PTDSS1, AC106739.1, SLC25A24, CEP250, RBM47, AL357054.3, JMJD7-PLA2G4B, LAMTOR5-AS1, HSP90B1, ENSG00000236677, PPP1R1A, ENSG00000261431, CCDC124, ENSG00000269303, LINC00881, ZNF835, TICAM2, TAF8, PHLDB2, ENSG00000183239, SYT3, REEP6,
ENSG00000225774, MELK, ENSG00000260101, AL135960.1, SEC14L1, PRIMPOL, LY6G5C, AHNAK, MIR548H2, AK2, LPIN2, IGHV5-78, CEP164, CAPZB, FIBP, AC139530.1, ENSG00000267001, OSBPL6, CRMP1, TFAP2C, ERCC6L2, ENSG00000273734, EML4, ATP13A3, LRRC73,
KTN1-AS1, ETS1, DMAP1, ZSCAN30, UBN1, RPS21, AC073263.2, ENSG00000234076, RNF4, CDC27, PRKCD, ATP1B1, SIAH1, TXNDC5, FBXL14, THBS4, AP1M1, ZDHHC7, RMC1, GRWD1, FGF9, AC104129.1, PATZ1, EPM2A-DT, POC1A,
MIR6068, TPP2, ZNF426, DHRS3, NR1D1, ICE2, RPL7AP12, PGAM5, LVRN, LONP2, VIPAS39, NDUFS3, TNFSF13, FXYD7, PFKFB1, SLC39A10, KAT8, RGMB-AS1, PEDS1-UBE2V1, RANBP3, NCSTN, RAB11FIP1, GSTO2, STARD3, ST3GAL2,
PLA2G4B, FOXRED2, COMT, HACD1, AK7, ENSG00000257599, GFOD3P, ANKIB1, RAB18, TMOD3, ETF1, PGLS, GPER1, CA13, DHCR7-DT, MTO1, OSBPL10, OGFOD1, AL354707.1, MBTD1, ENSG00000283143, ZIM2, ZNF775-AS1, ENSG00000064489, P2RY6,
AC004449.1, TRIM26, PUSL1, EIF4EBP2, FOXJ2, YOD1, ANKRD40, SAP30, TAOK2, PLS1, ENSG00000227799, C10orf143, ENSG00000248278, TBC1D22A, LY6E, TFRC, DPF2, AC105105.3, F2RL1, ZBTB45, THBS3-AS1, SLC61A1, ENSG00000225850, ACAD11, CD8A,
FNDC4, HNRNPA0, EIF3M, DRC11, ADORA2A, MTMR10, LINC01607, PHETA2, AP001007.2, SAMD11, PRMT6, PRKRA, PRCP, PVR, CLDN1, GPRIN1, TMEM150A, INO80D, KHDC1-AS1, LPIN1, SLC24A1, H1-9P, PRPF8, ITGB7, POLE4,
ZEB1-AS1, CERS1, ALDH3A2, TRAPPC12, RHOT2, ENSG00000281359, FAM220A, ENTPD3-AS1, ZMAT3, AC135050.5, AL162412.1, MIR6737, GBP5, NAA50, AC074327.1, PLGRKT, DDX19B, FOXO3, IL4I1, MIR7-3HG, PDS5B, ZNF263, AMZ2P1, HUWE1, IRS4,
ENSG00000226553, HEBP1, KCNIP2, LOC100419700, TMX3, RAET1K, ENSG00000272455, UBE4B, COL26A1, MIR181D, ZCWPW1, BNIP3L, ZNF30, HCCS, NKX6-1, PRC1, ENSG00000279128, NCR3LG1, VPS39, NFKB2, SLBP, INPP5B, AC006357.1, STRBP, TUBB2B,
ENSG00000230866, TRAM2, SRSF2, SLC25A45, AC120498.9, SEZ6L2, ORC6, PDGFRL, LOC105371789, SYT5, ROBO3, STAG3, EFCAB7, ENSG00000258101, RMRP, MIR3196, KCNMB4, HSPBP1, ARL4C, SLC25A35, FA2H, CPNE7, ARMH3, ETNK1, BAZ1A-AS1,
NEK8, WDR91, ENSG00000229766, DCAF12, EPCIP-AS1, CFAP100, Z98752.4, KRTAP3-1, DNAJC10, AP006547.1, C15orf40, MT-ND2, CTSA, KIAA1191P2, NUCB2, RWDD1, ELK4, PRPH, CMTM5, SFMBT1, ROBO1, POLR2J, LOC101929609, H3C11, PUM2,
TOMM20P2, TMEM248, TLE4, TRMT44, ITSN1, BRWD1, TRIM3, CCAR2, BCL2L2, ACTN1, ENSG00000229593, CMC2, STAT5A, ENSG00000242686, ARID5A, ENSG00000283023, CDSN, SNED1, ADAMTSL4, MTSS1, PCYT1A, SLC12A2, FADS1, LOC124906144, VPS51,
PIAS1, RANGRF, CRTC3, SAP30BP, ETFA, SACK1A, ENSG00000214192, STK11, TBPL1, NANS, AL136301.1, AL139384.2, RNF166, MAPK4, BX323046.1, ENSG00000253536, NINL, UNC5CL, KLHL24, ENSG00000214189, CFAP77, MROH2A, FAF2, PTGES2-DT, FOXC1,
CHP1, PEAK3, HORMAD2-AS1, LSP1, HSPB6, COL27A1, H3C9P, ARIH2OS, AC008750.5, AC007250.1, FNDC3A, TAF1B, ANKRD20A5P, ENSG00000229485, N4BP3, MTF1, CBFA2T2, TAF10, DTNA, AC020658.5, AC007220.1, PAIP2B, CARM1, TSNAXIP1, ZNF318,
DST, SNX7, RPS28P5, RBBP6, MANBA, ZFAS1, RAB6A, ENSG00000259060, LIMD1, CAMK2N1, ENSG00000197943, SFT2D1, PKMYT1, PPM1L, MAK16, CTNNA1-AS1, FAM110C, AL137009.1, ENSG00000233511, DNAJB6, AC034102.6, TOB1, ZFP36L2, IFT52, MBOAT7,
RBPMS2, SNORA51, GATM, FOXA1, CENPB, AP3B2, ENSG00000261242, SP3, URAHP, SLC39A1, ZFP1, EHBP1, CDK2, FOCAD-AS1, HLX, TFPI2, MIR140, GRIK4, ZNF556, MIR4269, RETREG3, GATA6-AS1, ATG9A, AGAP1, AASS,
SCN9A, COMMD1, EMBP1, HMOX1, VPS28, ZNF430, QPCT, TIMM44, MXRA8, ENSG00000276229, SOCS2, PPP2CA, OXLD1, ENSG00000253603, SLC22A5, OCLN, ITGAL, CHCHD4, PPP1R14B-AS1, PGGHG, DYDC1, HHEX, SAXO1, MX1, COA5,
SNORD14B, RNU1-55P, SBF2, MPC2, LINC01089, PIP5K1A, GREB1, SPTBN1, TYMP, ZBTB49, MSI1, AC005523.2, SLC2A13, SZT2, CHCHD3, AL117328.2, AL023881.1, PSD2-AS1, TBCA, AC008735.1, SLC12A4, E2F3, CUL4A, TUBD1, CYP2D6,
GALR2, PLTP, C2CD2, MRPL10, WAC, ZNF174, ENSG00000257921, RNU6-1031P, MAPK3, SDE2, DESI2, ENSG00000255254, IGKV6D-41, ENSG00000238021, FNDC3B, AL355472.2, ENSG00000248015, CLDN6, PDK4, ENSG00000253720, SIRT7, GPN3, ARL15, SP110, CCDC40,
EMC3, ATP2B1-AS1, KIF23-AS1, SLC35E2B, ITPR2, ABHD14A, FCSK, ENSG00000272139, RFX7, ARSD, ENSG00000178636, MLEC, MRPL43, BCKDHB, ENSG00000234515, NACA, USP6NL-AS1, RGS3, GGH, TOM1, TPK1, DDX6, IKBKB-DT, LRFN5, SP5,
SSR4, TELO2, SHH, HEATR6, CYB561D1, COG6, AP001178.1, TAF1C, COG3, FOXM1, SAR1A, MYO18A, RNU7-113P, PASK, SPATA13, TTC39A, EXOC7, MIR6069, SLC11A1, SPAG16, PLA2G12A, AC106820.3, NFE2L1, PAQR5, LRP12,
RSPO4, CACNG4, ENSG00000225558, CDV3, PGAP1, NEU3, EME1, NRSN1, GGCTP1, FAABTP, NCAM2, PAX1, MAP3K7, PIGX, AHCTF1, VTI1B, AC026458.2, ZBTB12, CLEC4OP, DPYD, SSC4D, ZFY, SMIM10L1, SHC1, PPP3CB-AS1,
LINC02487, MT-TM, KMT2C, MAF, CCNE1, SALL2, AC073508.3, GAK, DRC7, ENSG00000278876, LAMA1, DLL3, IFFO2, EOGT, RANBP3-DT, MCMBP, OXT, ENSG00000275339, LMO7-AS1, C19orf25, FAM133A, CIDEA, TM7SF3, ZC2HC1C, FAM186B,
CNIH2, ZNF805, PSMG3-AS1, PAQR4, LOC101928796, ENSG00000280440, SOCS1, LRPPRC, HP1BP3, AC002094.4, RPS4Y1, TIMM29, CTBP1, HCG27, DUSP28, SEPHS2, LARP7P2, EMSY, MCM8-AS1, EFCC1, ENPP3, DIPK1B, AC005614.1, ZNF664, RPS10P13,
TRPC1, NLGN1, PLK2, ENSG00000271380, TWNK, AL611929.1, RIPPLY3, ENSG00000227946, MACROH2A2, CMIP, KLC4, HIKESHI, SALL4, MED26, ENSG00000272081, AC008735.2, PNKP, MAST1, CHIT1, PIK3CD, PEX16, LRRTM1, AL645608.4, NFIL3, DLK2,
ENSG00000251483, RAPGEF3, TMEM266, CEP170, GREB1L-DT, ENSG00000279259, METTL2A, AUTS2, ATP1B3, LINC03009, ETFRF1P1, MEX3B, BLVRB, DNAJB4, POLE, MIR4716, STX6, KIFC2, RBL1, MIR3186, ZNF587B, DPYSL5, MRPS27, DPP9, POGLUT2,
ZNF891, ZNF638, SHE, AC116351.2, FBXO31, ZCCHC8, RNU4-46P, CNKSR1, GK5, FMNL1, FBN3, MYC, RARA, NECTIN2, PARP15, SERBP1, ENSG00000255318, NEK5, NXNL2, ELOA, FRG1HP, POLR2L, LRRC71, AC025262.1, SLC35C1,
DNAH2, RNF114, RPL23AP5, MAGI2-AS3, SMAD2, ABHD13, AL133243.2, MPP7, MOCS3, GRAMD1A, PTPRA, CABP2, IGF1R, TTYH2, STARD10, RASAL2-AS1, CRIPTO, ENSG00000280229, ENSG00000225413, FLVCR1, MRPL44, NSRP1, NME7, LMX1B-DT, ENSG00000234535,
TMEM65, NALT1, CCDC144CP, VDAC1, MRM3, ENSG00000254706, ENSG00000230918, CDC20-DT, MCTS2, ENSG00000259130, CLCN7, TMEM59L, ENSG00000144455, SSBP3, GOLGA8B, CA10, BMPR1A, DOCK9, MTSS2, LSM14B, SLC45A3, PRKCQ-AS1, ZFAND6, MCOLN3, PTS,
HVCN1, GPR35, TMEM91, ENSG00000225446, RAB31, UBE4A, ENSG00000259457, ABHD14A-ACY1, AL645939.4, ADGRL1-AS1, UBTF, C9orf43, RNF170, ANXA11, GRHPR, MCM4, VILL, TAT-AS1, SNX11, ZNF33A, YWHAQ, PTPN14, AC097639.1, RPP14, RNF6,
SLX4, CHPF2, ITGAX, CAMK1, DBP, CYP27B1, ENSG00000270419, PCNX4, RAB24, SNX10-AS1, KANSL1-AS1, SYS1, ENSG00000228108, C1orf216, DGCR2, AC080188.1, AC011815.1, ENSG00000271853, NAB1, CIBAR1-DT, PLSCR3, ELOVL2-AS1, PTGER1, IFNL4P1, NMUR1,
EPB41L2, ENSG00000218672, HPCAL1, ENSG00000265257, CMAS, PFKM, SNORA24, DPY19L1, APBB3, ENSG00000256030, TMEM82, ANKRD49, RABEP2, PER3, AC016735.1, USP34, CHRNB1, CLMN, REL, TRAM2-AS1, BOC, MATCAP1, ENSG00000261575, RNA5SP71, MIR4470,
SNORD28, GDPD1, GPR179, TSKS, STAP2, PDGFRB, PRIMA1, MSH5-SAPCD1, CATSPERZ, TMTC4, ENSG00000276859, ACSL4, AL139130.1, HDGFL3, NQO2-AS1, CCDC157, DHRS7, RNU6-797P, SAMD15, SAR1B, CHD4, EVI5L, MTCH1, AC027682.2, ORMDL3,
AMZ2, AC004908.2, NBEAL2, CLIP2, HNRNPA2B1, ENSG00000228998, MED17, ABL2, ENSG00000249740, DEFB126, MPG, NDUFA7, TMEM141, STK26, SHLD3, SARS2, ENSG00000226900, ZCCHC2, AL161937.1, GINS3, ENSG00000280233, RPS2P6, TMED9, CRACR2B, H2AJ,
ARPC1A, CABLES2, LINC01558, FAM43A, IRAG1, ZNF582-DT, UBE2J2, C1orf74, ENSG00000239523, ENSG00000277986, ZBTB43, GTF3A, MED14, FAM178B, ARFGAP1, DISC1, WDR86, GLI4, LRRK2, ERP44, SLC39A5, DTD1, SEC23A, SNORA7A, AC108002.1,
AC074050.2, HOXB7, DHX9, IGF2, RB1-DT, VWA7, AMH, CBR4, ENSG00000244879, ZNF823, EGR2, ARHGAP21, RICTOR, EVPL, GAL3ST1, MIR1976, RAD9B, TTF2, NTRK2, BICRAL, ABHD12, AL356652.1, NUFIP1, HNRNPH3, ENSG00000196951,
DNAAF8, ENSG00000232352, ARHGEF16, ENSG00000259424, ENSG00000178882, AC013565.3, AL136131.3, HEMK2, TEAD2, GRK6, TJP1, CFAP206, PDCD7, SCAI, FOXO1, FGD5-AS1, ME2, ENSG00000251604, PCGF6, ADGRL2, UBL7-DT, SIDT2, SLC20A2, SULT6B1, NEMP2-DT,
MIATNB, TMEM39B, PRSS57, AC126177.3, SERINC4, AKAP7, ARL16, BIRC2, SLC4A3, CACYBP, ARPC5L, ZBTB14, PDE5A, ENSG00000261427, RNF2, MBLAC1, ENSG00000283549, RELN, NFYA, AUP1, CARHSP1-DT, YPEL1, UGDH, ISYNA1, RNF14P3,
NUBP1, KIF25, AKT1, DDX41, ENSG00000159239, HSPE1, PDZD7, OMA1, IP6K1, TMEM229B, GRTP1, MAP3K20-AS1, RABEP1, TBL1XR1, LEF1-AS1, MIR4453HG, WDTC1, DUSP9, HMBS, COQ8B, RNA5SP212, ACTR1A, LOC105371240, PSTK, CD72,
CFL1, SHOX2, PDE3B, AGGF1P8, UBA6, SLC47A1, SDAD1P1, PAX5, ENSG00000267334, GRAMD2A, TDP1, SOCS2-AS1, ENSG00000267422, MAPK8IP3, RNF167, LINC01359, PWP1, RFXANK, SLC25A1P5, RNVU1-3, APCDD1L, ENSG00000231154, TOMM6, DOK1, PDK3,
TMEM185B, ENSG00000271727, DDX42, ENSG00000279704, LSM14A, MIR132, MKNK1, TREX1, ZNF655, TIPARP, EIF4A3, CPB2-AS1, TMED5, SUPV3L1, AF131215.2, HNRNPUL2, RIOX2, ENSG00000235280, CYB5R2, GRB7, MAN2B1, PHYKPL, FAM117A, ENSG00000164053, ENSG00000225530,
AC093702.1, SNORD1C, TOB1-AS1, NCAPH, ENSG00000255730, CACNA1D, RAD17, MYH11, ILK, MATN2, USP37, LRRC47, USP3, TXNDC15, TOR1AIP1, RBM34, DNAJB11, FBXO25, MAP2K6, MAGEF1, VAMP1, PGBD2, SH2B1, APPBP2, TLCD1,
IL6ST-DT, MTX1, MRPL52, PHOSPHO1, MROH6, SYDE1, DIS3L2, RSBN1L, ENSG00000277611, TRIM46, SEPTIN7P9, HNRNPUL2-BSCL2, AC135048.2, SENP3, ENSG00000231188, EXTL1, RMI1, EXOC8, RNU6-911P, AC138028.6, RBMS1, GUK1, ENSG00000257433, SNX13, OTUD7B,
GALP, COQ6, EDF1, UBOX5, MLYCD, NME1, ENTREP2, IRF2, ITFG1, GMDS, ENSG00000258568, GUSB, ENSG00000280040, PCM1, AC138207.4, GALK1, UHRF2, NDUFV1, ODF2, ENSG00000283151, ERC2, ETFB, KLHL17, SOCS6, AC078929.1,
LINC02139, MIR4673, MAN2A1, CYBA, EEF1G, MICOS13, GFPT1, PRSS53, RRP9, TPPP, ENSG00000277602, TSN, FXR1, ENSG00000277511, FAM131A, GHR, TIMM9, MYCBP, METAP2, PDIA5, PEAK1, XPOT, ESRRA, SACK1D, MSH6,
RETSAT, PEX13, CDC40, GRIN3B, LINC03057, AC027801.1, LCMT1, NHLRC2, NDUFC1, KLLN, ABCB9, DCHS1, BIN1, IKZF2, SART1, AC010335.1, DKKL1, WDR25, CAB39, PHYHIPL, BRMS1L, DIRAS1, AC118553.1, TMEM63B, NR2C2AP
